Organism: Mus musculus
Source: miEAA, NPInter precursor

microRNAs (2):
- mmu-mir-223
- mmu-mir-224

microRNA set: NONMMUG013939
